colon adenocarcinoma
Mus musculus, Alliance of Genome Resources disease annotations

A colon carcinoma that derives from epithelial cells of glandular origin.

Identifier: DOID:234
Synonyms: adenocarcinoma of colon; adenocarcinoma of the colon; colonic adenocarcinoma
Parent terms: is a colorectal adenocarcinoma; is a large intestine adenocarcinoma; is a colon carcinoma
Child terms with annotated genes: colon signet ring adenocarcinoma (1)
Evidence codes: IEA electronic annotation

Associated genes (58):
- Gstk1 (glutathione S-transferase kappa 1): marker via orthology, IEA based on GSTK1 (Hsa)
- Daxx (Fas death domain-associated protein): marker via orthology, IEA based on DAXX (Hsa)
- Apc (APC, WNT signaling pathway regulator): implicated via orthology, IEA based on Apc (Rno)
- Stat1 (signal transducer and activator of transcription 1): implicated via orthology, IEA based on STAT1 (Hsa)
- Src (src proto-oncogene, non-receptor tyrosine kinase): implicated via orthology, IEA based on SRC (Hsa)
- Stat3 (signal transducer and activator of transcription 3): marker via orthology, IEA based on STAT3 (Hsa)
- Rnaset2a (ribonuclease T2A): implicated via orthology, IEA based on RNASET2 (Hsa)
- Pik3ca (phosphatidylinositol-4,5-bisphosphate 3-kinase catalytic subunit alpha): implicated via orthology, IEA based on PIK3CA (Hsa)
- Rnaset2b (ribonuclease T2B): implicated via orthology, IEA based on RNASET2 (Hsa)
- Eef2 (eukaryotic translation elongation factor 2): marker via orthology, IEA based on EEF2 (Hsa)
- Srsf4 (serine and arginine-rich splicing factor 4): marker via orthology, IEA based on SRSF4 (Hsa)
- Srsf6 (serine and arginine-rich splicing factor 6): marker via orthology, IEA based on SRSF6 (Hsa)
- Ctnnb1 (catenin beta 1): implicated via orthology, IEA based on Ctnnb1 (Rno)
- Gstp3 (glutathione S-transferase pi 3): marker via orthology, IEA based on GSTP1 (Hsa)
- Tgfb1 (transforming growth factor, beta 1): implicated via orthology, IEA based on TGFB1 (Hsa)
- Fosl1 (fos-like antigen 1): marker via orthology, IEA based on FOSL1 (Hsa)
- Tet2 (tet methylcytosine dioxygenase 2): marker via orthology, IEA based on TET2 (Hsa)
- Csf1r (colony stimulating factor 1 receptor): implicated via orthology, IEA based on CSF1R (Hsa)
- Bax (BCL2-associated X protein): implicated via orthology, IEA based on BAX (Hsa)
- Rac1 (Rac family small GTPase 1): marker via orthology, IEA based on RAC1 (Hsa)
- Pfas (phosphoribosylformylglycinamidine synthase (FGAR amidotransferase)): marker via orthology, IEA based on PFAS (Hsa)
- Stat6 (signal transducer and activator of transcription 6): implicated via orthology, IEA based on STAT6 (Hsa)
- Slc67a1 (solute carrier family 67 member 1): marker via orthology, IEA based on SLC67A1 (Hsa)
- Chd4 (chromodomain helicase DNA binding protein 4): implicated via orthology, IEA based on CHD4 (Hsa)
- Smc2 (structural maintenance of chromosomes 2): implicated via orthology, IEA based on SMC2 (Hsa)
- Vegfc (vascular endothelial growth factor C): marker via orthology, IEA based on Vegfc (Rno)
- Gstt1 (glutathione S-transferase, theta 1): marker via orthology, IEA based on GSTT1 (Hsa)
- Fosl2 (fos-like antigen 2): marker via orthology, IEA based on FOSL2 (Hsa)
- Anxa7 (annexin A7): marker via orthology, IEA based on ANXA7 (Hsa)
- Myd88 (myeloid differentiation primary response gene 88): implicated via orthology, IEA based on MYD88 (Hsa)
- Mir155 (microRNA 155): implicated via orthology, IEA based on MIR155 (Hsa)
- Gstp1 (glutathione S-transferase, pi 1): marker via orthology, IEA based on GSTP1 (Hsa)
- Lox (lysyl oxidase): implicated via orthology, IEA based on LOX (Hsa)
- Stat5a (signal transducer and activator of transcription 5A): implicated via orthology, IEA based on STAT5A (Hsa)
- Srsf5 (serine and arginine-rich splicing factor 5): marker via orthology, IEA based on SRSF5 (Hsa)
- Kdm6a (lysine (K)-specific demethylase 6A): implicated via orthology, IEA based on KDM6A (Hsa)
- Mmp9 (matrix metallopeptidase 9): marker via orthology, IEA based on MMP9 (Hsa)
- Map2k7 (mitogen-activated protein kinase kinase 7): implicated via orthology, IEA based on MAP2K7 (Hsa)
- Pcsk5 (proprotein convertase subtilisin/kexin type 5): marker via orthology, IEA based on PCSK5 (Hsa)
- Pik3r3 (phosphoinositide-3-kinase regulatory subunit 3): implicated via orthology, IEA based on PIK3R3 (Hsa)
- Gata1 (GATA binding protein 1): implicated via orthology, IEA based on GATA1 (Hsa)
- Hmgb1 (high mobility group box 1): marker via orthology, IEA based on Hmgb1 (Rno)
- Ubr5 (ubiquitin protein ligase E3 component n-recognin 5): implicated via orthology, IEA based on UBR5 (Hsa)
- Mgmt (O-6-methylguanine-DNA methyltransferase): marker via orthology, IEA based on Mgmt (Rno)
- Nos2 (nitric oxide synthase 2, inducible): marker via orthology, IEA based on NOS2 (Hsa)
- Abhd5 (abhydrolase domain containing 5): marker via orthology, IEA based on ABHD5 (Hsa) | implicated via orthology, IEA based on ABHD5 (Hsa)
- Stat5b (signal transducer and activator of transcription 5B): implicated via orthology, IEA based on STAT5B (Hsa)
- Mapk3 (mitogen-activated protein kinase 3): implicated via orthology, IEA based on MAPK3 (Hsa)
- Foxa1 (forkhead box A1): marker via orthology, IEA based on FOXA1 (Hsa)
- Mmp2 (matrix metallopeptidase 2): marker via orthology, IEA based on MMP2 (Hsa)
- Jak2 (Janus kinase 2): marker via orthology, IEA based on JAK2 (Hsa) | implicated via orthology, IEA based on JAK2 (Hsa)
- Cyp24a1 (cytochrome P450, family 24, subfamily a, polypeptide 1): marker via orthology, IEA based on CYP24A1 (Hsa)
- Bcl2 (B cell leukemia/lymphoma 2): marker via orthology, IEA based on BCL2 (Hsa)
- Mapk1 (mitogen-activated protein kinase 1): implicated via orthology, IEA based on MAPK1 (Hsa)
- Gstp2 (glutathione S-transferase, pi 2): marker via orthology, IEA based on GSTP1 (Hsa)
- Ca12 (carbonic anhydrase 12): marker via orthology, IEA based on CA12 (Hsa)
- Fech (ferrochelatase): marker via orthology, IEA based on FECH (Hsa)
- Gsto1 (glutathione S-transferase omega 1): marker via orthology, IEA based on GSTO1 (Hsa)

Further genes annotated to more specific terms (1):
- Runx1 (runt related transcription factor 1)
